GO term: all-trans retinal binding
Species: Bos taurus
Database: Gene Ontology annotations
Description: Binding to all-trans retinal, a compound that plays an important role in the visual process in most vertebrates. All-trans retinal (trans r., visual yellow) results from the bleaching of rhodopsin by light, in which the 11-cis form is converted to the all-trans form. Retinal is one of the forms of vitamin A.
Identifier: GO:0005503
Synonyms: all-trans retinaldehyde binding; trans retinal binding; visual yellow binding
Parent terms: is a retinal binding
Aspect: molecular function
Evidence codes: IEA electronic annotation; ISS sequence or structural similarity

Genes annotated directly (2):
- ABCA4 (ATP binding cassette subfamily A member 4): enables, ISS; IEA
- CYP2W1 (cytochrome P450 family 2 subfamily W member 1): enables, IEA
